Relations of Homo sapiens MXRA8 in curated interaction databases, through Pathway Commons

MXRA8 interacts with ANKRD11 (IntAct/BioGRID) [PMID 32296183]; CA9 (BioGRID) [PMID 28692057]; CABP2 (IntAct/BioGRID) [PMID 32296183]; DTX2 (IntAct/BioGRID) [PMID 32296183]; GMEB2 (IntAct/BioGRID) [PMID 32296183]; HNRNPH1 (BioGRID) [PMID 26760575]; NTAQ1 (IntAct/BioGRID) [PMID 32296183]; RNF4 (BioGRID) [PMID 29180619]; TTC19 (IntAct/BioGRID) [PMID 32296183]; ZRANB1 (BioGRID) [PMID 35944360].